Organism: Drosophila melanogaster
Source: Gene Ontology annotations
Aspect: molecular function
Evidence codes: IBA biological aspect of ancestor; IEA electronic annotation; ISS sequence or structural similarity

Genes annotated directly (1):
- CG7840 (uncharacterized protein): enables, IEA; ISS; IBA

GO term: polyprenal reductase activity
Catalysis of the reaction: ditrans,polycis-polyprenal+ H+ + NADPH = ditrans,polycis-dolichal+ NADP.
Identifier: GO:0160198
Parent terms: is a oxidoreductase activity, acting on the CH-CH group of donors, NAD or NADP as acceptor
